PEX3 (Homo sapiens): relations recorded in curated interaction databases

PEX3 interacts with ABCD1 (BioGRID) [PMID 22939629, 34079125]; ABCD3 (BioGRID) [PMID 22939629, 34079125, 35271311]; ACBD4 (BioGRID) [PMID 34079125]; ACBD5 (BioGRID) [PMID 34079125]; AFG3L2 (BioGRID) [PMID 34079125]; AIFM1 (BioGRID) [PMID 33961781]; AKAP1 (BioGRID) [PMID 34079125]; AKAP8L (BioGRID) [PMID 34079125]; ALDH3A2 (BioGRID) [PMID 34079125]; ALPI (BioGRID) [PMID 33961781]; ANKRD13C (BioGRID) [PMID 34079125]; APLNR (BioGRID) [PMID 33961781]; AQP3 (BioGRID) [PMID 33961781]; ARF1 (BioGRID) [PMID 34079125]; ATAD3A (BioGRID) [PMID 34079125]; ATP2A2 (BioGRID) [PMID 34079125]; ATP2A3 (BioGRID) [PMID 33961781]; ATP2B1 (BioGRID) [PMID 34079125]; ATP5F1C (BioGRID) [PMID 34079125]; AUP1 (BioGRID) [PMID 34079125]; BCL2 (BioGRID) [PMID 33961781]; BIRC6 (BioGRID) [PMID 34079125]; BRICD5 (BioGRID) [PMID 33961781]; CALR (BioGRID) [PMID 34079125]; CANX (BioGRID) [PMID 34079125].
PEX3 interacts with CDC23 (BioGRID) [PMID 34079125]; CDIPT (BioGRID) [PMID 34079125]; CDKN2A (BioGRID) [PMID 34079125]; CEPT1 (BioGRID) [PMID 34079125]; CHCHD4 (BioGRID) [PMID 22939629]; CLPB (BioGRID) [PMID 34079125]; CLPTM1L (BioGRID) [PMID 34079125]; CMKLR1 (BioGRID) [PMID 33961781]; CTDSP1 (BioGRID) [PMID 33961781]; CYB5B (BioGRID) [PMID 34079125]; DERL1 (BioGRID) [PMID 34079125]; DHCR7 (BioGRID) [PMID 34079125]; DHX15 (BioGRID) [PMID 22939629]; DHX30 (BioGRID) [PMID 34079125]; DNM1L (BioGRID) [PMID 34079125]; DSTN (BioGRID) [PMID 34079125]; DUOXA2 (BioGRID) [PMID 33961781]; DYNC1H1 (BioGRID) [PMID 34079125]; E2F1 (BIND) [PMID 12808131]; EPPK1 (BioGRID) [PMID 34079125]; ESYT2 (BioGRID) [PMID 34079125]; EXD2 (BioGRID) [PMID 34079125]; FAF2 (BioGRID) [PMID 34079125]; FAR1 (BioGRID) [PMID 34079125]; FAR2 (BioGRID) [PMID 34079125].
PEX3 interacts with FASTKD5 (BioGRID) [PMID 34079125]; FFAR1 (BioGRID) [PMID 33961781]; FIS1 (BioGRID) [PMID 32877691]; FKBP8 (BioGRID) [PMID 34079125]; FLOT2 (BioGRID) [PMID 34079125]; FPR1 (BioGRID) [PMID 33961781]; FPR2 (BioGRID) [PMID 33961781]; GLUD1 (BioGRID) [PMID 34079125]; GPR182 (BioGRID) [PMID 33961781]; HK1 (BioGRID) [PMID 34079125]; HNF4A (BIND) [PMID 14988562]; HNRNPF (BioGRID) [PMID 22939629]; HNRNPR (BioGRID) [PMID 22939629]; HSCB (IntAct/BioGRID) [PMID 28380382]; HSD17B4 (BioGRID) [PMID 34079125]; HUWE1 (BioGRID) [PMID 34079125]; IARS1 (BioGRID) [PMID 34079125]; IARS2 (BioGRID) [PMID 34079125]; IPO4 (BioGRID) [PMID 34079125]; ITPR3 (BioGRID) [PMID 34079125]; KIF14 (BioGRID) [PMID 31586073]; KLK15 (BioGRID) [PMID 33961781]; KLRB1 (BioGRID) [PMID 33961781]; LETM1 (BioGRID) [PMID 34079125]; LMF2 (BioGRID) [PMID 34079125].
PEX3 interacts with LMNA (BioGRID) [PMID 34079125]; LONP1 (BioGRID) [PMID 34079125]; LPCAT1 (BioGRID) [PMID 34079125]; LRPPRC (BioGRID) [PMID 34079125]; LRRC25 (BioGRID) [PMID 33961781]; LRRN4CL (BioGRID) [PMID 33961781]; MARCHF5 (BioGRID) [PMID 34079125, 34747980]; MAVS (BioGRID) [PMID 34079125]; MAX (BIND) [PMID 12808131]; MDN1 (BioGRID) [PMID 34079125]; MFF (BioGRID) [PMID 34079125]; MFSD4A (BioGRID) [PMID 33961781]; MGARP (BioGRID) [PMID 33961781]; MON2 (BioGRID) [PMID 34079125]; MTARC2 (BioGRID) [PMID 34079125]; MTPAP (BioGRID) [PMID 34079125]; MYC (BIND) [PMID 12808131]; MYO5A (BioGRID) [PMID 34079125]; NAMPT (BioGRID) [PMID 34079125]; NCLN (BioGRID) [PMID 34079125]; NKRF (BioGRID) [PMID 34079125]; NUP188 (BioGRID) [PMID 34079125]; NUP205 (BioGRID) [PMID 34079125]; NUP93 (BioGRID) [PMID 34079125]; NXF1 (BioGRID) [PMID 34079125].
PEX3 interacts with OCIAD1 (BioGRID) [PMID 32877691, 34079125]; P2RY8 (BioGRID) [PMID 33961781]; P4HB (BioGRID) [PMID 34079125]; PCBP1 (IntAct/BioGRID) [PMID 30021884]; PDIA4 (BioGRID) [PMID 34079125]; PEX1 (BioGRID) [PMID 34079125]; PEX11B (BioGRID) [PMID 34079125]; PEX12 (BioGRID) [PMID 34079125]; PEX13 (BioGRID) [PMID 34079125]; PEX14 (IntAct/BioGRID) [PMID 21525035, 34079125]; PEX16 (IntAct/BioGRID/HPRD) [PMID 16280322, 32296183, 34079125]; PEX19 (BIND/IntAct/BioGRID/HPRD) [PMID 10430017, 10704444, 11390669, 11883941, 12096124, 16189514 and 17 more]; PEX26 (IntAct) [PMID 16280322]; PEX5 (BioGRID) [PMID 34079125]; PEX6 (BioGRID) [PMID 34079125]; PHB1 (BioGRID) [PMID 34079125]; PKP2 (BioGRID) [PMID 34079125]; PLD6 (BioGRID) [PMID 34079125]; PLK1 (BioGRID) [PMID 34079125]; PPIB (BioGRID) [PMID 34079125]; PRKCA (BioGRID) [PMID 33961781]; PSMD3 (BioGRID) [PMID 34079125]; PTPN1 (BioGRID) [PMID 34079125]; PUS1 (BioGRID) [PMID 34079125]; PXMP2 (BioGRID) [PMID 34079125].
PEX3 interacts with RAMP3 (BioGRID) [PMID 33961781]; RBM15 (BioGRID) [PMID 34079125]; RPL3 (BioGRID) [PMID 34079125]; RPL7A (BioGRID) [PMID 34079125]; RPN1 (BioGRID) [PMID 34079125]; RPS27 (BioGRID) [PMID 34079125]; RPS4X (BioGRID) [PMID 34079125]; RPS9 (BioGRID) [PMID 34079125]; SERPINH1 (BioGRID) [PMID 34079125]; SGCA (BioGRID) [PMID 33961781]; SLC16A11 (IntAct) [PMID 28666119]; SLC1A1 (BioGRID) [PMID 33961781]; SLC25A1 (BioGRID) [PMID 34079125]; SLC25A10 (BioGRID) [PMID 34079125]; SLC25A11 (BioGRID) [PMID 34079125]; SLC2A1 (BioGRID) [PMID 33961781]; SLC35A1 (HPRD) [PMID 16280322]; SLC39A14 (BioGRID) [PMID 34079125]; SMC1A (BioGRID) [PMID 34079125]; SMPD4 (BioGRID) [PMID 34079125]; SNAP47 (BioGRID) [PMID 34079125]; SNX6 (BioGRID) [PMID 34079125]; SPPL2B (BioGRID) [PMID 33961781]; STX5 (BioGRID) [PMID 34079125]; SUN1 (BioGRID) [PMID 34079125].
PEX3 interacts with SURF4 (BioGRID) [PMID 34079125]; TAF1 (BIND) [PMID 12808131]; TDRKH (BioGRID) [PMID 34079125]; TECR (BioGRID) [PMID 34079125]; TELO2 (BioGRID) [PMID 34079125]; TGFBR2 (BioGRID) [PMID 28443643]; TIMMDC1 (BioGRID) [PMID 34079125]; TMEM135 (BioGRID) [PMID 34079125]; TMEM33 (BioGRID) [PMID 34079125]; TMEM72 (BioGRID) [PMID 33961781]; TNPO1 (BioGRID) [PMID 34079125]; TRIP13 (BioGRID) [PMID 34079125]; TUBG1 (BioGRID) [PMID 34079125]; UBAC2 (BioGRID) [PMID 34079125]; UBE3C (BioGRID) [PMID 34079125]; UBXN4 (BioGRID) [PMID 34079125]; UQCRC2 (BioGRID) [PMID 34079125]; USP30 (BioGRID) [PMID 34079125]; USP9X (BioGRID) [PMID 34079125]; VIPR1 (BioGRID) [PMID 33961781]; VPS13D (BioGRID) [PMID 34079125]; VRK1 (BioGRID) [PMID 34079125]; XPO1 (BioGRID) [PMID 34079125]; XPO7 (BioGRID) [PMID 34079125]; YKT6 (BioGRID) [PMID 34079125].